Organism: Canis lupus familiaris
Source: Gene Ontology annotations
Aspect: molecular function
Evidence codes: IEA electronic annotation; ISS sequence or structural similarity

Genes annotated directly (4):
- BEST2 (bestrophin 2): enables, IEA
- CNGB1 (cyclic nucleotide gated channel subunit beta 1): enables, IEA
- CNGB3 (cyclic nucleotide gated channel subunit beta 3): enables, IEA
- ZACN (zinc activated ion channel): enables, IEA; ISS (has input sodium(1+); has input potassium(1+))

Further genes annotated to more specific terms (112):
A0A8I3N421, AQP1, ASIC1, ASIC2, ASIC3, ASIC4, ASIC5, BNIP1, CALHM1, CATSPER1, CATSPER2, CATSPER4, CCDC51, CHRNA1, CHRNA10, CHRNA2, CHRNA3, CHRNA4, CHRNA5, CHRNA6, CHRNA7, CHRNA9, CHRNB1, CHRNB2, CHRNB3,
CHRNB4, CHRND, CHRNE, CHRNG, CNGA1, CNGA2, CNGA3, CNGA4, GRIK2, GRIK3, GRIK5, GRIN1, GRIN2A, GRIN2B, GRIN2D, HCN1, HCN2, HCN4, HTR3A, HTR3B, HTR3C, HTR3E, ITPR1, ITPR2, ITPR3,
KCNE2, KCNH2, KCNH3, KCNH6, KCNH7, KCNJ1, KCNJ10, KCNJ11, KCNJ12, KCNJ13, KCNJ14, KCNJ15, KCNJ16, KCNJ2, KCNJ3, KCNJ6, KCNJ8, KCNJ9, KCNK18, KCNMA1, KCNMB1, KCNMB2, KCNMB3, KCNMB4, KCNN1,
KCNN2, KCNN3, KCNN4, KCNT1, KCNT2, LOC478649, LOC488101, MCOLN1, MCOLN2, MCOLN3, P2RX1, P2RX2, P2RX3, P2RX4, P2RX5, P2RX6, P2RX7, PKD2, PKD2L1, RYR1, RYR2, RYR3, SCNN1A, SCNN1B, SCNN1D,
SCNN1G, TMEM63A, TMEM63B, TMEM63C, TPCN1, TPCN2, TRPA1, TRPM2, TRPM4, TRPM5, TRPM8, TRPV1

GO term: ligand-gated monoatomic cation channel activity
Enables the transmembrane transfer of an inorganic cation by a channel that opens when a specific ligand has been bound by the channel complex or one of its constituent parts.
Identifier: GO:0099094
Parent terms: is a monoatomic cation channel activity; is a ligand-gated monoatomic ion channel activity
Child terms with annotated genes: extracellularly ATP-gated monoatomic cation channel activity (7); intracellularly cyclic nucleotide-activated monoatomic cation channel activity (10); calcium-activated cation channel activity (20); intracellular sodium-activated potassium channel activity (2); inward rectifier potassium channel activity (20); ligand-gated sodium channel activity (15); acetylcholine-gated monoatomic cation-selective channel activity (16); serotonin-gated monoatomic cation channel activity (6); mitochondrial ATP-gated potassium channel activity (1); intracellularly phosphatidylinositol-3,5-bisphosphate-gated monatomic cation channel activity (3); ligand-gated calcium channel activity (27)
